Gene list: Scavenger Receptor OLR1 in Inflammation Related Endothelial Dysfunction
Species: Homo sapiens
Database: Enrichr library Elsevier Pathway Collection
Set type: genes taking part in a curated pathway
Resource: http://www.transgene.ru/disease-pathways/

Genes (51):
- ACE (angiotensin I converting enzyme)
- AGT (angiotensinogen)
- AGTR1 (angiotensin II receptor type 1)
- ARG2 (arginase 2)
- ARHGEF1 (Rho guanine nucleotide exchange factor 1)
- CASP3 (caspase 3)
- CASP9 (caspase 9)
- CCL2 (C-C motif chemokine ligand 2)
- CD40 (CD40 molecule)
- CD40LG (CD40 ligand)
- CREB1 (cAMP responsive element binding protein 1)
- CRP (C-reactive protein)
- CXCL2 (C-X-C motif chemokine ligand 2)
- CXCL8 (C-X-C motif chemokine ligand 8)
- DNM2 (dynamin 2)
- EDN1 (endothelin 1)
- EGFR (epidermal growth factor receptor)
- FAS (Fas cell surface death receptor)
- FN1 (fibronectin 1)
- HRAS (HRas proto-oncogene, GTPase)
- ICAM1 (intercellular adhesion molecule 1)
- MAP2K1 (mitogen-activated protein kinase kinase 1)
- MAP2K2 (mitogen-activated protein kinase kinase 2)
- MAP2K4 (mitogen-activated protein kinase kinase 4)
- MAP3K1 (mitogen-activated protein kinase kinase kinase 1)
- MAP3K7 (mitogen-activated protein kinase kinase kinase 7)
- MAPK1 (mitogen-activated protein kinase 1)
- MAPK14 (mitogen-activated protein kinase 14)
- MAPK3 (mitogen-activated protein kinase 3)
- MAPK8 (mitogen-activated protein kinase 8)
- MAPKAPK2 (MAPK activated protein kinase 2)
- MAPKAPK3 (MAPK activated protein kinase 3)
- MMP1 (matrix metallopeptidase 1)
- MMP14 (matrix metallopeptidase 14)
- MMP2 (matrix metallopeptidase 2)
- MMP3 (matrix metallopeptidase 3)
- NFKBIA (NFKB inhibitor alpha)
- NOS2 (nitric oxide synthase 2)
- NOS3 (nitric oxide synthase 3)
- OLR1 (oxidized low density lipoprotein receptor 1)
- PRKCB (protein kinase C beta)
- RAC1 (Rac family small GTPase 1)
- RAF1 (Raf-1 proto-oncogene, serine/threonine kinase)
- RHOA (ras homolog family member A)
- ROCK2 (Rho associated coiled-coil containing protein kinase 2)
- SELE (selectin E)
- SELP (selectin P)
- SERPINE1 (serpin family E member 1)
- SHC1 (SHC adaptor protein 1)
- TRAF6 (TNF receptor associated factor 6)
- VCAM1 (vascular cell adhesion molecule 1)
